# parahippocampal region

Organism: Homo sapiens
Source: Harmonizome dataset TISSUES Text-mining Tissue Protein Expression Evidence Scores
Set type: tissue
Association: protein-tissue associations from automated text-mining of biomedical literature
Measurement: association by text-mining

It is located in the limbic lobe. Recent research has found neurons here that are responsive to landmarks. (BRENDA Tissue and Enzyme Source Ontology, BTO_0004379)

Genes (31):
CPSF4 GRM3 NPSR1 CALB1 SEMA6C SRCIN1 PHYH APEH APOE COMT ELP1 MFGE8 BDNF ACHE AHSG PVALB BACE1 CA1 GAP43 PON1 SLC1A2 GRIN2A CRH FTL FTH1
AIF1 CA4 GRIA1 TACR1 RBFOX3 TAC1
